Organism: Homo sapiens
Source: Gene Ontology annotations
Aspect: biological process
Evidence codes: IBA biological aspect of ancestor; IDA direct assay; IEA electronic annotation; IGI genetic interaction; IMP mutant phenotype; ISS sequence or structural similarity; TAS traceable author statement

Genes annotated directly (12):
- ACE2 (angiotensin converting enzyme 2): involved in, IMP (has input GJD4; has input GJA1) PMID:12967627
- AGT (angiotensinogen): involved in, IGI with REN PMID:17416596
- CORIN (corin, serine peptidase): involved in, TAS
- DSG2 (desmoglein 2): involved in, ISS; IEA
- EHD3 (EH domain containing 3): involved in, IEA
- MIR19A (microRNA 19a): involved in, IDA PMID:23271053
- MIR208A (microRNA 208a): involved in, ISS
- NKX2-5 (NK2 homeobox 5): involved in, IEA; ISS PMID:8900537
- PRKACA (protein kinase cAMP-activated catalytic subunit alpha): involved in, TAS
- TMEM65 (transmembrane protein 65): involved in, ISS; IBA; IEA
- TNNI3K (TNNI3 interacting kinase): involved in, IGI with UniProtKB:Q5GIG6 PMID:23236294; IEA
- TRPC1 (transient receptor potential cation channel subfamily C member 1): involved in, TAS

Genes annotated directly: involved in, TAS; IEA (10):
ATP2A1, ATP2A2, ATP2A3, ATP2B1, ATP2B2, ATP2B3, ATP2B4, SLC8A1, SLC8A2, SLC8A3

Further genes annotated to more specific terms (7):
- ANK2 (ankyrin 2)
- GJA5 (gap junction protein alpha 5)
- GJD3 (gap junction protein delta 3)
- MIR1-1 (microRNA 1-1)
- RYR2 (ryanodine receptor 2)
- TBX5 (T-box transcription factor 5)
- TRPM4 (transient receptor potential cation channel subfamily M member 4)

GO term: regulation of cardiac conduction
Any process that modulates the frequency, rate or extent of cardiac conduction.
Identifier: GO:1903779
Parent terms: is a regulation of heart contraction
Regulates: regulates cardiac conduction
Child terms with annotated genes: regulation of atrial cardiac muscle cell action potential (4); negative regulation of cardiac conduction (2); positive regulation of cardiac conduction (1)
